# Pierre Robin's sequence

Organism: Homo sapiens
Source: Enrichr library Rare Diseases AutoRIF ARCHS4 Predictions
Set type: genes associated with a disease
Resource: https://amp.pharm.mssm.edu/geneshot/

Genes (200):
GIPC1, PXDN, HCFC1, GTF2I, COL4A2, NACC2, GNA11, TIMP2, SHROOM3, SEC61A1, CTIF, CTNND1, SBF1, ZNF704, LZTS2, DCTN1, TOM1L2, SPARC, MBTPS1, SNX33, MAP4K4, PLCG1, MAST2, OBSL1, ZHX3,
COL18A1, ABL1, SH3PXD2B, LAMB2, CNOT12, GNB1, EPHB4, KIRREL1, ZBTB47, DVL3, TSPAN9, GANAB, TRRAP, UBA1, LRP1, NOTCH3, QKI, COL5A1, CHD4, CHST3, AMOTL1, SH3PXD2A, MRC2, MTSS2, NAV2,
COL16A1, COL4A5, PRRC2B, CKAP5, TEAD3, DAG1, CUEDC1, SLC22A23, PTPN11, PLXNB2, SCARF2, SERPINH1, YLPM1, NFE2L1, INTS1, CDK16, TBC1D16, GPR107, DAB2IP, RAD23B, ZCCHC24, ERF, IRS1, HS6ST1, SAMD4A,
RAB11FIP5, CSNK1E, DDB1, PKP4, SH3BP4, PLXNA1, PTK7, TMEM63B, AP2B1, PRRC2A, DDR1, SCAF1, GPC1, ZCCHC14, UBFD1, MYO1C, MLLT1, KIF13A, NFIX, PAFAH1B1, DYNC1LI2, ADAMTS7, TNRC18, PTMS, CDC42BPB,
EIF4G1, RAI1, DOCK1, PTPRS, NLGN2, LAMB1, NID1, SLC39A7, NDST1, PTPN21, FAM168B, MAP4, ARHGAP21, NCKAP1, DLG5, KIF1C, MEGF8, RRBP1, ATP2A2, YAP1, TTYH3, SELENON, TANC1, PHLDB1, ATRN,
DBN1, CHPF, MPRIP, TMEM184B, ZFYVE9, SLC12A4, SPTBN1, POFUT2, NCOR2, TRIO, RP11-958N24.1, AFDN, DCHS1, AJUBA, SASH1, ACTN4, ANKRD52, PLXNB1, MTCL2, EPB41L2, RABGAP1, GTF3C1, KANK2, SCRIB, SPTAN1,
DYNC1H1, CTNNB1, FKBP10, ADD1, TNPO2, AKT1, SORT1, HUWE1, ADCY6, ARHGAP35, PARVA, FAM168A, SMTN, B4GALNT4, BCAR1, CCDC85C, LAMC1, TEAD1, POLR2A, HDLBP, LLGL1, SUPT6H, KIF1B, CDC42EP1, AGAP1,
ATN1, GBF1, CTNNA1, SREBF2, ZNF664, SUN1, MMP15, NEO1, COL5A2, AFF4, TJP1, NUMA1, AFAP1, TAOK2, PTPRK, MICAL3, APP, EXOC7, SKI, ZC3H7B, LRP5, CEP170B, ARHGEF12, FSTL1, ARHGEF17
